Organism: Sus scrofa
Source: Gene Ontology annotations
Aspect: biological process
Evidence codes: IEA electronic annotation

Genes annotated directly (2):
- PTK2 (protein tyrosine kinase 2): involved in, IEA
- PTK2B (protein tyrosine kinase 2 beta): involved in, IEA

GO term: signal complex assembly
The aggregation, arrangement and bonding together of a set of components to form a complex capable of relaying a signal within a cell.
Identifier: GO:0007172
Synonyms: signal complex formation
Parent terms: is a regulation of signal transduction; is a protein-containing complex assembly
